LAP3 (Homo sapiens): relations recorded in curated interaction databases

LAP3 interacts with AARSD1 (BioGRID) [PMID 22863883]; ACOX1 (BioGRID) [PMID 31536960]; AGFG1 (BioGRID) [PMID 22863883]; ALAD (BioGRID) [PMID 22863883]; ALDH4A1 (BioGRID) [PMID 31536960]; APP (BioGRID) [PMID 21832049]; ARMC8 (BioGRID) [PMID 29911972]; ARPC2 (BioGRID) [PMID 22863883]; BANP (IntAct/BioGRID) [PMID 32296183]; BAP1 (BioGRID) [PMID 35446349]; BIRC3 (BioGRID) [PMID 30948266]; CBX3 (IntAct/BioGRID) [PMID 32296183]; CBX5 (IntAct/BioGRID) [PMID 32296183]; CFTR (IntAct) [PMID 36012204]; CLIC4 (BioGRID) [PMID 31536960]; COA7 (BioGRID) [PMID 31536960]; COX4I1 (BioGRID) [PMID 31536960]; COX5A (BioGRID) [PMID 31536960]; CRYZ (BioGRID) [PMID 31536960]; CS (BioGRID) [PMID 31536960, 35831314]; CTSB (BioGRID) [PMID 31536960]; DCAF4 (BioGRID) [PMID 30945288]; DDA1 (IntAct/BioGRID) [PMID 20562859]; ECHS1 (BioGRID) [PMID 31536960]; ESR2 (BioGRID) [PMID 29509190].
LAP3 interacts with EZH2 (BioGRID) [PMID 36517590]; FUBP1 (BioGRID) [PMID 26344197]; FXN (BioGRID) [PMID 31536960]; FXR1 (IntAct/BioGRID) [PMID 21653829]; GATD3 (BioGRID) [PMID 31536960]; GCNT1 (IntAct) [PMID 23027862]; GLRX5 (BioGRID) [PMID 31536960]; GM2A (BioGRID) [PMID 31536960]; GRHPR (BioGRID) [PMID 31536960]; GSR (BioGRID) [PMID 31536960]; GSTP1 (BioGRID) [PMID 31536960]; GUK1 (BioGRID) [PMID 31536960]; HADH (BioGRID) [PMID 31536960]; HLA-A (IntAct) [PMID 34591642]; HSPA8 (BioGRID) [PMID 32687490]; IDH2 (BioGRID) [PMID 31536960]; ISG15 (BioGRID) [PMID 16009940]; JUN (IntAct) [PMID 25609649]; LACTB2 (BioGRID) [PMID 31536960]; LIG4 (BioGRID) [PMID 22990118]; LINC00632 (BioGRID) [PMID 36527092]; MAPRE3 (IntAct/BioGRID) [PMID 32296183]; MAPT (IntAct) [PMID 35063084]; MDH1 (BioGRID) [PMID 31536960]; MIF (BioGRID) [PMID 26344197].
LAP3 interacts with MMGT1 (BioGRID) [PMID 35271311]; MPST (BioGRID) [PMID 31536960]; MTPN (BioGRID) [PMID 31536960]; MYC (BioGRID) [PMID 36424410]; NDUFS5 (IntAct/BioGRID) [PMID 24344204]; NIF3L1 (BioGRID) [PMID 22863883]; NR2C2 (BioGRID) [PMID 30463901]; NTRK1 (BioGRID) [PMID 25921289]; OGT (BioGRID) [PMID 22863883, 32994395]; PCNA (IntAct) [PMID 26030842]; PGD (BioGRID) [PMID 31536960]; PGM3 (BioGRID) [PMID 35831314]; PIH1D2 (IntAct/BioGRID) [PMID 32296183]; PIK3R3 (IntAct/BioGRID) [PMID 32296183]; PMPCA (BioGRID) [PMID 31536960]; PRDX1 (BioGRID) [PMID 26344197]; PRDX2 (BioGRID) [PMID 26344197, 31536960]; PRDX6 (BioGRID) [PMID 31536960]; PRKCE (IntAct/BioGRID) [PMID 31980649]; PRKN (BioGRID) [PMID 35256949, 35509820, 35987950]; PTGES3L-AARSD1 (BioGRID) [PMID 22863883]; PTPA (BioGRID) [PMID 35831314]; RAB7A (IntAct/BioGRID) [PMID 26496610]; RAPGEF2 (BioGRID) [PMID 25332235]; RBM39 (IntAct/BioGRID) [PMID 26496610].
LAP3 interacts with RHEB (BioGRID) [PMID 35831314]; RMND5A (BioGRID) [PMID 29911972]; RNF2 (BioGRID) [PMID 24457600]; SAR1B (BioGRID) [PMID 35271311]; SH3GL1 (BioGRID) [PMID 22863883]; SH3GLB1 (BioGRID) [PMID 22863883]; SPR (BioGRID) [PMID 31536960]; TAB1 (IntAct/BioGRID) [PMID 21900206]; TBCA (BioGRID) [PMID 31536960]; TENT5C (BioGRID) [PMID 32963011]; TES (BioGRID) [PMID 28378594]; TKT (BioGRID) [PMID 26344197]; TPRKB (BioGRID) [PMID 22863883]; TRAP1 (BioGRID) [PMID 35831314]; TRAPPC2L (IntAct) [PMID 21827752]; TRIM28 (BioGRID) [PMID 29955894]; TRIM67 (BioGRID) [PMID 36215168]; TSG101 (IntAct) [PMID 19549727]; U2AF2 (BioGRID) [PMID 26641092]; UBA5 (BioGRID) [PMID 20562859]; UBE2M (BioGRID) [PMID 28581483]; UBL5 (BioGRID) [PMID 35831314]; UFL1 (BioGRID) [PMID 32807901]; UGDH (BioGRID) [PMID 35831314]; UQCRC2 (BioGRID) [PMID 33961781].
LAP3 interacts with USF1 (IntAct/BioGRID) [PMID 32296183]; VARS1 (BioGRID) [PMID 26344197]; VCL (BIND) [PMID 15163412]; ZCCHC17 (IntAct/BioGRID) [PMID 26496610]; ZDHHC5 (IntAct) [PMID 31402609]; ZNF76 (IntAct/BioGRID) [PMID 32296183]; ZRANB1 (BioGRID) [PMID 35944360]; ZYX (IntAct/BioGRID) [PMID 32296183].